Organism: Xenopus laevis
Source: Alliance of Genome Resources disease annotations
Evidence codes: IEA electronic annotation

Associated genes (1):
- hsd17b3.L: implicated via orthology, IEA based on HSD17B3 (Hsa)

Further genes annotated to more specific terms (1):
hsd17b4.L

Disease: 17-beta hydroxysteroid dehydrogenase 3 deficiency
A pseudohermaphroditism characterized by undermasculinization in males including hypoplastic-to-normal internal genitalia with female external genitalia and the absence of a prostate, impaired testicular synthesis of testosterone resulting in insufficient formation of dihydrotestosterone during fetal development and resulting in pseudohermaphroditism in males that has material basis in homozygous or compound heterozygous mutation of the HSD17B3 gene on chromosome 9q22.
Identifier: DOID:0112248
Synonyms: 17-alpha ketosteroid reductase deficiency of testis; 17-beta-hydroxysteroid dehydrogenase deficiency; 17-Beta Hydroxysteroid Dehydrogenase III Deficiency; 17-Hydroxysteroid Dehydrogenase Deficiency; 17-ketoreductase deficiency; 17-ketosteroidreductase deficiency
Parent terms: is a autosomal recessive disease; is a gynecomastia; is a steroid inherited metabolic disorder; is a pseudohermaphroditism; is a 46, XY Disorders of Sex Development
Child terms with annotated genes: D-bifunctional protein deficiency (1)
